Disease: Naxos disease
Species: Homo sapiens
Database: Rat Genome Database disease ontology annotations
Description: A nonepidermolytic palmoplantar keratoderma that is characterized by palmoplantar keratoderma, woolly hair and arrhythmogenic right ventricular cardiomyopathy and that has material basis in homozygous mutation in the plakoglobin gene on chromosome 17q21.
Identifier: DOID:0080551
Synonyms: arrhythmogenic right ventricular cardiomyopathy with skin, hair, and nail abnormalities; keratosis palmoplantaris with arrhythmogenic cardiomyopathy; Mal de Naxos; NXD; palmoplantar keratoderma with arrhythmogenic right ventricular cardiomyopathy and woolly hair; woolly hair, palmoplantar keratoderma, and cardiac abnormalities
Parent terms: is a nonepidermolytic palmoplantar keratoderma; is a arrhythmogenic right ventricular cardiomyopathy; is a hair disease
Child terms with annotated genes: Carvajal syndrome (2)
Evidence codes: EXP inferred from experiment; IAGP association of genotype and phenotype

Genes annotated directly (1):
- JUP (junction plakoglobin): EXP from CTD; IAGP from ClinVar; IAGP from OMIM; 16 more

Further genes annotated to more specific terms (2):
- DSP (desmoplakin)
- DSP-AS1 (DSP antisense RNA 1)
